Organism: Homo sapiens
Source: Probes & Drugs

Targets (4):
- IL5RA (interleukin 5 receptor subunit alpha): degrader
- MYC (MYC proto-oncogene, bHLH transcription factor): degrader
- MUC16 (mucin 16, cell surface associated): degrader
- MGR_0879: biochemical pActivity 4.82

Compound: DIMETHYL SULFOXIDE
